Organism: Homo sapiens
Source: GenCC gene-disease validity submissions

Genes (1):
- TRIM37 (tripartite motif containing 37): strong (autosomal recessive, Ambry Genetics); definitive (autosomal recessive, ClinGen) PMID:10888877 PMID:15108285; strong (autosomal recessive, Labcorp Genetics (formerly Invitae)) PMID:251418 PMID:251454; supportive (autosomal recessive, Orphanet) PMID:19347900; 2 more

Disease: mulibrey nanism
Identifier: MONDO:0009664
